# hsa-miR-4487

Organism: Homo sapiens
Source: Harmonizome dataset TargetScan Predicted Conserved microRNA Targets
Set type: microRNA
Association: target gene-microRNA associations predicted using conserved miRNA seed sequences
Measurement: association by computational motif search

Genes (362):
KLHDC3, CCT3, HECA, FMOD, FBXO16, BOLL, ATP4A, ABHD4, URGCP, BCL2L14, FKBP5, LHFPL3, ZZZ3, CSF1, ANKRD34A, SLC6A8, FGD1, FAR1, FLT1, CACNG2, SENP7, ADAMTS14, ZBED2, EFNB3, IL17RD,
CXCR3, GRAMD2B, KSR2, NAP1L5, STK10, PRXL2A, CTDSPL, ENDOU, WIPF2, SPRY3, LENG8, KCTD13, AMER3, CPT1B, N4BP2L1, ST3GAL3, TRADD, DMBX1, TNFSF4, COMMD9, LY6E, MSL2, CRCP, AMER1, GGT7,
ADAMTS18, GCSAM, TRMT10B, VSIG4, ABCD1, GALNT15, ALOX5, NBEAL2, C1orf21, RUNX1T1, EHD3, DVL3, ZNF282, CHAMP1, ZBTB43, HIP1R, ITGA5, STC2, MXRA7, RORC, ARL4C, RIPPLY1, SMAD7, MAP6D1, PPP2R5B,
DUOX2, PSMA5, BCL2L1, OPRK1, PHF2, HDAC5, SLC26A9, SLC39A13, RANBP9, ARL13A, CDV3, DTX4, OTOR, PDK2, USH1G, SYT4, ERCC4, FBXL17, TBC1D4, SDC4, WDR77, TM9SF3, MSTO1, MPP1, ARHGEF2,
ALDH5A1, KCNMA1, PHLDA3, PA2G4, CDKN1A, CEMIP2, COL23A1, SCN4A, SELENOM, PLEKHG7, TIMP2, CAPN15, ORAI1, GALM, USP12, PELI3, SENP1, ADGRL1, SORT1, GMEB2, ELMO3, PPARGC1B, GRSF1, ARL3, SYNPO,
NEBL, B3GNT7, DLX4, BNC2, ISG20L2, ADAMTSL1, TMEM198, CPLX1, ARRDC1-AS1, NCKIPSD, PSMF1, GSTA4, SALL2, EPHA10, CACNA1E, CTSF, TMEM266, ZBTB18, RNF38, NHERF2, USP37, CCL19, CLCNKA, CLCNKB, RAB11FIP4,
TRIM66, TENT4B, SMARCC2, ZNF704, MAP3K3, GSDMA, HMGB2, RHO, ANTXR1, PCGF2, CEP63, EEIG1, ASIC1, TMEM63A, UNC5B, VEZF1, MNT, TMEM130, YBX2, SYVN1, KCNS1, SLC16A2, CLDN19, CUL3, ATG9A,
DESI2, C3orf70, ZC3H12C, SLCO3A1, CRTC1, PHF21A, MTUS1, DCHS1, VASH1, TSPAN33, REPS1, EFNA5, STIM1, DTX1, LARP1B, SUSD6, ZZEF1, RABEP2, CASP2, KCNH1, GIT1, INPP5B, RMND5A, ADGRG5, IKZF4,
THRB, SDC1, SETDB1, IQSEC2, GGCX, TMBIM6, SYT7, MYRF, NCBP3, GIPC3, MACROD1, WNT4, TAOK2, POLR2J3, COL5A3, HIF1AN, CABP1, IL13RA1, THRA, SDHC, GRID1, PPP2R2A, PPP6R1, TLR8, KLHL18,
CCDC88A, EPHA8, E2F6, TRAF7, BEGAIN, RETREG2, RAD23A, SRRM5, NFASC, SMAD4, SYNC, INPP5K, CCNL2, SCRN1, NLGN3, SLC25A53, BCL7B, MAZ, PLEKHA6, PRRC2B, AAK1, GRINA, HOXA4, IGSF9B, NUDT10,
IL12RB2, ZCCHC24, CRTC3, EMX1, SLC30A8, ULK2, CNOT6L, GPC6, JAG1, AKT1S1, EHD2, FBXL7, CBFA2T2, GDNF, RNF8, SYT3, ATP5F1D, SIDT2, FAM53C, BTG1, COPS2, KCMF1, OCRL, KNCN, NOL6,
KCTD15, SZRD1, B4GALT7, FAM86C1P, G6PC1, VAMP2, CLSTN3, P2RX1, SUFU, PBX2, WIPF3, EZH1, PCDH1, VWA3A, ASIC4, ANPEP, TBC1D30, RIMS3, RASL10B, RAVER1, KALRN, DPF2, XKR6, ELAPOR1, CNP,
SYNGAP1, CLIP3, PLXNB2, COL8A2, PDE7A, PPP1CA, CPD, WDR82, HIPK2, ZNF697, HIF3A, VAT1, ANKRD52, NSD1, FBXO41, NCKAP5L, SSH2, ZNF740, PFKFB3, DLG2, PITPNM3, RNASE13, USP47, SH3PXD2B, GNAT1,
GIGYF1, TMEM184B, SNPH, EBF4, CDR2L, RIMS4, SPTB, PPP1R9B, NR4A3, CHTF8, MAPK8IP3, CC2D1B, TLE3, ZNF862, CPM, ZNF629, LPP, CYP26B1, ABHD2, GATC, VAMP4, PTGS2, NECTIN1, PTCH1, RNF41,
PLXNA4, PPP1R3B, EAF1, MED29, ALPK3, RFT1, TMEM127, ONECUT2, ORAI2, CLMN, ZNRF1, DNAJC5

Link: http://www.targetscan.org/cgi-bin/targetscan/vert_70/targetscan.cgi?mirg=hsa-miR-4487
